protein N-terminus binding
Mus musculus, miEAA, miRPathDB GO Molecular function mature

microRNAs (3):
mmu-miR-222-3p, mmu-miR-206-3p, mmu-miR-1a-3p
